microRNA set: CDC6
Species: Homo sapiens
Database: miEAA, NPInter mature

microRNAs (13):
hsa-miR-3065-3p hsa-miR-616-3p hsa-miR-373-3p hsa-miR-548c-3p hsa-miR-339-3p hsa-miR-361-3p hsa-miR-7-1-3p hsa-miR-139-3p hsa-miR-615-3p hsa-miR-501-3p hsa-miR-7-2-3p hsa-miR-495-3p hsa-miR-92a-1-5p
